Organism: Mus musculus
Source: miEAA, miRPathDB GO Biological process mature

microRNAs (3):
- mmu-miR-142a-5p
- mmu-miR-125b-2-3p
- mmu-miR-2861

microRNA set: positive regulation of cell migration
